Organism: Mus musculus
Source: Gene Ontology annotations
Aspect: biological process
Evidence codes: IMP mutant phenotype

Genes annotated directly (1):
- Mesp1 (mesoderm posterior 1): involved in, IMP PMID:10393122

GO term: cardioblast migration to the midline involved in heart field formation
The orderly movement of a cardioblast toward the midline to form the heart field. A cardioblast is a cardiac precursor cell. It is a cell that has been committed to a cardiac fate, but will undergo more cell division rather than terminally differentiating.
Identifier: GO:0060975
Synonyms: cardiac progenitor cell midline migration; cardioblast midline convergence
Parent terms: is a cardioblast migration; is a cell migration to the midline involved in heart development; part of convergent extension involved in organogenesis
